Disease: Hashish Abuse
Species: Homo sapiens
Database: DisGeNET, all sources
UMLS: C0018614
Class: Disease or Syndrome

Score 0.3 or more (10):
AKT1, CALM1, CALM2, CAMK2B, SCARB1, CNR1, FDFT1, ABCB1, APOL2, GCC1
